microRNA set: Gabbr2
Species: Mus musculus
Database: miEAA, miRTarBase mature

microRNAs (2):
mmu-miR-17-5p, mmu-miR-301b-3p
